UCHL3 (Homo sapiens): relations recorded in curated interaction databases

UCHL3 interacts with ACAA2 (BioGRID) [PMID 26344197, 30559450]; ACSL3 (BioGRID) [PMID 30559450]; ACTA2 (BioGRID) [PMID 30559450]; ACTG1 (BioGRID) [PMID 30559450]; AGPS (BioGRID) [PMID 30559450]; AHCYL1 (BioGRID) [PMID 22939629]; AHR (BioGRID) [PMID 32546741]; AIFM1 (BioGRID) [PMID 30559450]; ALDH18A1 (BioGRID) [PMID 30559450]; ALDH1B1 (BioGRID) [PMID 30559450]; ARHGAP11B (IntAct/BioGRID) [PMID 32203420]; ARHGAP35 (IntAct/BioGRID) [PMID 32203420]; ARHGDIA (BioGRID) [PMID 26344197]; ATM (BioGRID) [PMID 27941124]; ATP6V1F (BioGRID) [PMID 22939629]; ATXN7L3 (IntAct/BioGRID/HPRD) [PMID 16713569]; AURKA (BioGRID) [PMID 33669244]; AURKB (BioGRID) [PMID 32738097]; BAG3 (BioGRID) [PMID 23824909]; BRD4 (BioGRID) [PMID 32416067, 35987950]; CCNB1 (BioGRID) [PMID 36142702]; CCT3 (BioGRID) [PMID 30559450]; CCT4 (BioGRID) [PMID 30559450]; CCT6A (BioGRID) [PMID 30559450]; CCT7 (BioGRID) [PMID 30559450].
UCHL3 interacts with CDH1 (BioGRID) [PMID 24798214]; CFTR (IntAct) [PMID 36012204]; CLPB (IntAct/BioGRID) [PMID 19615732, 26186194, 28514442, 33961781]; CLTC (BioGRID) [PMID 30559450]; COPS5 (IntAct/BioGRID) [PMID 19615732, 28583475]; COPS6 (IntAct/BioGRID) [PMID 19615732]; CSE1L (BioGRID) [PMID 22939629]; CTNNB1 (BioGRID) [PMID 27684187]; DARS1 (BioGRID) [PMID 30559450]; DDX21 (BioGRID) [PMID 30559450]; DDX39A (BioGRID) [PMID 30559450]; DDX39B (BioGRID) [PMID 30559450]; DDX3X (BioGRID) [PMID 30559450]; DDX5 (BioGRID) [PMID 30559450]; DLD (BioGRID) [PMID 26344197]; DMWD (IntAct) [PMID 32814053]; EEF1G (BioGRID) [PMID 30559450]; EIF4A1 (BioGRID) [PMID 30559450]; EIF4A3 (BioGRID) [PMID 30559450]; ENO1 (BioGRID) [PMID 26344197, 30559450]; ENO2 (BioGRID) [PMID 26344197]; EPB41L3 (BioGRID) [PMID 30559450]; EZR (BioGRID) [PMID 26344197]; FASN (BioGRID) [PMID 30559450]; FDXR (BioGRID) [PMID 30559450].
UCHL3 interacts with FOXM1 (BioGRID) [PMID 31598398]; FXR1 (BioGRID) [PMID 30559450]; GDI1 (BioGRID) [PMID 26344197]; GPC1 (BioGRID) [PMID 27576135]; GPX4 (BioGRID) [PMID 26344197]; H2BC15 (BioGRID) [PMID 30559450]; HADHB (BioGRID) [PMID 30559450]; HELLS (BioGRID) [PMID 31417184]; HINT1 (BioGRID) [PMID 26344197]; HNF4A (BIND) [PMID 14988562]; HNRNPD (BioGRID) [PMID 30559450]; HNRNPH2 (BioGRID) [PMID 30559450]; HNRNPL (BioGRID) [PMID 30559450]; HSD17B10 (BioGRID) [PMID 26344197]; HSP90AA1 (BioGRID) [PMID 30559450]; HSP90B1 (BioGRID) [PMID 30559450]; HSPA1A (BioGRID) [PMID 30559450]; HSPA1B (BioGRID) [PMID 30559450]; HSPA7 (BioGRID) [PMID 30559450]; HSPA8 (BioGRID) [PMID 30559450]; ILF2 (BioGRID) [PMID 30559450]; ILF3 (BioGRID) [PMID 30559450]; IMPDH2 (BioGRID) [PMID 26344197]; ISYNA1 (BioGRID) [PMID 26344197]; KRT18 (BioGRID) [PMID 30559450].
UCHL3 interacts with KRT6A (BioGRID) [PMID 30559450]; LIMA1 (BioGRID) [PMID 30559450]; LMNB1 (BioGRID) [PMID 30559450]; LONRF1 (BioGRID) [PMID 23105109]; LRRK2 (IntAct) [PMID 31046837]; MAPRE1 (BioGRID) [PMID 26344197]; MDH2 (BioGRID) [PMID 30559450]; MSN (BioGRID) [PMID 26344197]; NEDD8 (BioGRID/HPRD) [PMID 9790970, 14673145, 16503656]; NFE2L2 (BioGRID) [PMID 36527747]; NONO (BioGRID) [PMID 30559450]; NOP56 (BioGRID) [PMID 30559450]; NSG2 (IntAct/BioGRID) [PMID 21900206]; NT5DC1 (BioGRID) [PMID 22939629]; NUP93 (BioGRID) [PMID 26344197]; OTUB1 (IntAct) [PMID 26752685]; OTULIN (BioGRID) [PMID 31541095]; P4HB (BioGRID) [PMID 26344197]; PBX1 (BioGRID) [PMID 22939629]; PCMT1 (BioGRID) [PMID 22939629]; PEBP1 (BioGRID) [PMID 26344197]; PGD (BioGRID) [PMID 26344197]; PGK1 (BioGRID) [PMID 30559450]; PJA1 (BioGRID) [PMID 22626734]; PLA2G2A (BioGRID) [PMID 22118674].
UCHL3 interacts with POGK (IntAct/BioGRID) [PMID 21900206]; PPIB (BioGRID) [PMID 26344197]; PPP1CA (BioGRID) [PMID 30559450]; PRKDC (BioGRID) [PMID 30559450]; PRKN (BioGRID) [PMID 35256949]; PYCR1 (BioGRID) [PMID 30559450]; RAB1B (BioGRID) [PMID 30559450]; RAB7A (BioGRID) [PMID 30559450]; RAD51 (BioGRID) [PMID 27941124, 31113933]; RDX (BioGRID) [PMID 26344197]; RPL10A (BioGRID) [PMID 30559450]; RPL13 (BioGRID) [PMID 30559450]; RPN1 (BioGRID) [PMID 30559450]; RPS15A (BioGRID) [PMID 30559450]; RPS27A (BIND) [PMID 10406793]; SDHA (BioGRID) [PMID 30559450]; SFXN3 (BioGRID) [PMID 30559450]; SHMT2 (BioGRID) [PMID 30559450]; SLC25A13 (BioGRID) [PMID 30559450]; SLC25A6 (BioGRID) [PMID 30559450]; SMAD1 (IntAct/BioGRID) [PMID 21453705]; SMS (BioGRID) [PMID 26344197]; SNRPD1 (BioGRID) [PMID 22939629]; SOD2 (BioGRID) [PMID 26344197]; SOX2 (BioGRID) [PMID 34732716].
UCHL3 interacts with SPRED1 (IntAct) [PMID 32814053]; SRPRB (BioGRID) [PMID 30559450]; SSRP1 (BioGRID) [PMID 30559450]; STIP1 (BioGRID) [PMID 26344197]; SULT1A1 (BioGRID) [PMID 22939629]; SUMO3 (BioGRID) [PMID 26344197]; TAGLN (BioGRID) [PMID 26344197]; TAGLN2 (BioGRID) [PMID 26344197]; TDP1 (BioGRID) [PMID 35705029]; TOP1 (BioGRID) [PMID 30559450]; TPD52 (BioGRID) [PMID 26344197]; TPD52L1 (BioGRID) [PMID 26344197]; TRIM27 (BioGRID) [PMID 23105109]; TRIM54 (BioGRID) [PMID 22626734]; TRIM55 (IntAct/BioGRID) [PMID 22626734, 31391242]; TRIM63 (BioGRID) [PMID 22626734, 31391242]; TRIM67 (BioGRID) [PMID 36215168]; TSN (BioGRID) [PMID 22939629]; TTC1 (BioGRID) [PMID 22939629]; TTC9C (BioGRID) [PMID 22939629]; TUBA3C (BioGRID) [PMID 30559450]; TUBA4A (BioGRID) [PMID 30559450]; TUBB4B (BioGRID) [PMID 30559450]; TUBB6 (BioGRID) [PMID 30559450]; UBA1 (BioGRID) [PMID 26344197].
UCHL3 interacts with UBA6 (BioGRID) [PMID 22939629, 26344197]; UBB (IntAct/DIP) [PMID 15531586, 16905103]; UBC (BioGRID) [PMID 9521656, 9790970, 10518943, 14673145, 15531586, 18601651 and 20 more]; UBE2A (BioGRID) [PMID 22939629]; UBE2L3 (BioGRID) [PMID 22939629]; UBE2S (BioGRID) [PMID 20622874]; UBE2V1 (BioGRID) [PMID 22939629]; UBE4B (BioGRID) [PMID 22939629]; UBL7 (BioGRID) [PMID 22939629]; UBQLN1 (BioGRID) [PMID 22939629, 33277362]; UBR1 (BioGRID) [PMID 22939629]; UBXN7 (BioGRID) [PMID 22939629]; UNK (BioGRID) [PMID 22939629]; USP15 (BioGRID) [PMID 22626734]; USP20 (IntAct/BioGRID) [PMID 19615732]; USP21 (BioGRID) [PMID 22626734]; USP28 (BioGRID) [PMID 22626734]; USP34 (BioGRID) [PMID 22939629]; USP48 (BioGRID) [PMID 22939629, 33903120]; USP5 (BioGRID) [PMID 22939629]; USP9X (BioGRID) [PMID 22939629]; VPS33B (BioGRID) [PMID 22939629]; XIAP (BioGRID) [PMID 22939629]; XRCC5 (BioGRID) [PMID 30559450]; XRCC6 (BioGRID) [PMID 30559450].
UCHL3 interacts with YAP1 (BioGRID) [PMID 22939629]; ZEB1 (BioGRID) [PMID 29119051]; ZFYVE19 (BioGRID) [PMID 22939629]; ZMYM6 (IntAct/BioGRID) [PMID 26186194, 28514442, 33961781]; ZNF593 (BioGRID) [PMID 22939629]; ZNRD2 (BioGRID) [PMID 22939629]; ZRANB2 (BioGRID) [PMID 22939629]; ZYX (BioGRID) [PMID 22939629].